# cellular response to unfolded protein

Organism: Arabidopsis thaliana
Source: Gene Ontology annotations
Aspect: biological process
Evidence codes: IBA biological aspect of ancestor; IEP expression pattern; IMP mutant phenotype

Any process that results in a change in state or activity of a cell (in terms of movement, secretion, enzyme production, gene expression, etc.) as a result of an unfolded protein stimulus.

Genes annotated directly (4):
- AT4G02690 (Bax inhibitor-1 family protein): acts upstream of or within, IMP PMID:29616060
- AT4G14730 (Bax inhibitor-1 family protein): acts upstream of or within, IMP PMID:29616060
- BAG7 (BCL-2-associated athanogene 7): acts upstream of or within, IMP PMID:20231441 | involved in, IBA
- HSFA2 (heat shock transcription factor A2): acts upstream of or within, IEP PMID:19244141; IMP PMID:19244141

Further genes annotated to more specific terms (36):
AGB1, AT1G03070, AT1G09310, AT1G33880, AT1G33890, AT1G33900, AT1G33910, AT1G33930, AT1G50670, AT2G38025, AT3G11870, AT4G15470, AT4G17420, AT5G06830, AT5G43710, AT5G47420, BIL4, BIP1, BIP2, BIP3, BZIP28, BZIP60, DER1, DER2.1, DER2.2,
ERO1, ERO2, IRE1-1, IRE1A, LEW1, OS9, RBL15, SVB, TIN1, UTR1, UTR3

Identifier: GO:0034620
Parent terms: is a response to unfolded protein; is a cellular response to topologically incorrect protein
Child terms with annotated genes: endoplasmic reticulum unfolded protein response (38)
